Organism: Homo sapiens
Source: Enrichr library Rummagene signatures
Set type: gene sets mined from supplementary tables of open-access papers
Resource: https://rummagene.com/

Labelled up (223):
A2M, ABCA8, ACKR2, ACSL5, ADAMTS15, ADAMTS5, ADH1A, ADH1B, ADH1C, ADORA1, ANGPTL4, ANKRD37, ANXA3, AOX1, AQP1, ARC, ARHGEF37, ARRDC4, ATF3, ATF5, BCAM, BHMT2, BTG2, C1QTNF7, C3,
CACNA1H, CACNA2D3, CADM4, CAVIN2, CD40, CDH1, CDH3, CEACAM1, CEACAM5, CEACAM6, CEACAM7, CES1, CES1P1, CFD, CHRDL1, CLCA2, CLIC5, COBLL1, COL10A1, COL15A1, COL4A4, COL4A5, COXFA4L2, CPE, CPM,
CRYAB, CYP11A1, CYP4X1, DAPK2, DEPTOR, DIO2, DLX3, DNAJC6, DOCK3, DPYSL4, ECHDC3, EDN1, EDNRA, EFHD1, EGR3, EPHB6, EXPH5, F10, F2RL2, F3, FBN2, FGL2, FLT1, FOSB, FRAS1,
FRRS1L, FRY, GATA2, GDF6, GGT5, GNA14, GPC3, GPRC5A, GPRC5C, H2AC4, H2AC8, HAPLN3, HCN1, HEY1, HEYL, HSD11B1, HSPA2, ID4, IFI27, IFI27L1, IFI27L2, IFITM1, IFITM3, IGF2, IGFBP7,
IL15, IL20RB, IL7R, INMT, ITGB4, JAKMIP3, KIAA1671, KLHDC7B, KLHL13, KRT18, KRT7, LAMA5, LBH, LEPR, LGALS3BP, LIMCH1, LONRF2, LRRC17, MAB21L3, MAMDC2, MFAP3L, MFGE8, MGP, MGST1, MYH15,
NID2, NLGN1, NOTCH3, NPAS1, NPR1, NR2F1, OSR2, OXTR, PADI2, PALMD, PAPLN, PAPPA, PAX9, PDE10A, PDE1A, PENK, PFKFB3, PLA1A, PLEKHA6, PLPP3, PPP1R12B, PRDM6, PRELP, PRKAA2, PSG1,
PSG3, PSG4, PSG6, PSG7, PSG8, PSG9, PTGER3, PTGES, PTHLH, PTPRQ, PYGM, RAB3A, RARRES2, RASD1, RASGRF2, RASGRP3, RASL11A, RDH10, RETREG1, RGS5, RIMS1, ROBO2, RRAD, RTN1, SBSPON,
SCN9A, SELENBP1, SEMA3B, SEMA6D, SFRP1, SGCA, SGIP1, SHC3, SHROOM3, SIX2, SLC16A14, SLC1A7, SLC22A3, SLC40A1, SLC6A6, SLITRK1, SLPI, SNAI1, SOD3, SORBS1, SPINT2, SPRY1, ST6GALNAC3, SUSD2, SVIL,
SYNPO2, TGM1, TINAGL1, TLR4, TM4SF20, TMEM132B, TMEM59L, TMTC1, TNFRSF11B, TNFSF9, TNNC1, TNS3, TRHDE, TRMT9B, TRPC6, TSPAN12, TSPAN2, USP44, VIT, VTN, XKR6, ZBTB46, ZC3H12A

Gene list: PMC7723972-Table 4.XLSX-up In Mx Down In Md-Unnamed 0
Study: PMC7723972
